MOCS1
Homo sapiens, miEAA, NPInter mature

microRNAs (10):
- hsa-miR-146b-3p
- hsa-miR-185-3p
- hsa-miR-33b-3p
- hsa-miR-423-3p
- hsa-miR-4252
- hsa-miR-515-3p
- hsa-miR-519e-3p
- hsa-miR-548q
- hsa-miR-628-3p
- hsa-miR-762
